# keratolytic winter erythema

Organism: Homo sapiens
Source: GenCC gene-disease validity submissions

Genes (1):
- CTSB (cathepsin B): limited (autosomal dominant, Ambry Genetics); strong (autosomal dominant, Labcorp Genetics (formerly Invitae)) PMID:28457472; limited (autosomal dominant, G2P) PMID:32683719

Identifier: MONDO:0007854
